Sin3a (SIN3 transcription regulator family member A)
Mus musculus, RegNetwork

Targets (40):
Add1, Apex1, Arid1a, Cebpb, Dach1, Ddx20, Etv6, Gatad2a, Gon4l, Hdac1, Hdac2, Kdm5b, Klf11, Klf13, L3mbtl2, Mecp2, Mnt, Nanog, Ncor1, Nfkb2, Per1, Per2, Runx1, Sap25, Sap30,
Sfpq, Shh, Sin3b, Smad4, Sox2, Sp3, Spi1, Suds3, Sufu, Tal1, Tet1, Tet2, Tfcp2l1, Trp53, Yy1
